# response to UV (GO:0009411)

Organism: Homo sapiens
Source: miEAA, GO Annotations indirect mature

microRNAs (521):
hsa-miR-5197-3p hsa-miR-30b-3p hsa-miR-30a-5p hsa-miR-125a-5p hsa-miR-548u hsa-miR-921 hsa-miR-4261 hsa-miR-5694 hsa-miR-3156-5p hsa-miR-619-5p hsa-miR-4645-5p hsa-miR-376a-5p hsa-miR-3680-3p hsa-miR-4499 hsa-miR-4652-5p hsa-miR-5089-5p hsa-miR-1827 hsa-miR-615-3p hsa-miR-375-3p hsa-miR-4789-3p hsa-let-7i-5p hsa-miR-6768-5p hsa-miR-520a-5p hsa-miR-1228-3p hsa-miR-4259
hsa-miR-4740-3p hsa-let-7a-3p hsa-miR-26b-5p hsa-miR-215-5p hsa-miR-501-5p hsa-miR-1825 hsa-miR-744-5p hsa-miR-193b-5p hsa-miR-7-5p hsa-miR-548ao-5p hsa-miR-150-5p hsa-miR-607 hsa-miR-7154-5p hsa-miR-4299 hsa-miR-6506-5p hsa-miR-5586-3p hsa-miR-4279 hsa-miR-526b-3p hsa-miR-30e-5p hsa-miR-7109-5p hsa-miR-376b-3p hsa-miR-507 hsa-miR-8080 hsa-miR-6742-3p hsa-miR-4284
hsa-miR-6825-5p hsa-miR-4753-3p hsa-miR-374b-3p hsa-miR-6727-3p hsa-miR-371b-5p hsa-miR-124-3p hsa-miR-4311 hsa-miR-149-3p hsa-miR-517c-3p hsa-miR-4722-3p hsa-miR-580-3p hsa-miR-548c-3p hsa-miR-1-3p hsa-miR-4437 hsa-miR-1247-3p hsa-miR-6774-5p hsa-miR-324-3p hsa-miR-103a-3p hsa-miR-888-5p hsa-miR-665 hsa-miR-4269 hsa-miR-4666a-3p hsa-miR-544a hsa-miR-6804-5p hsa-miR-101-3p
hsa-miR-380-5p hsa-miR-6738-3p hsa-miR-6512-3p hsa-miR-186-5p hsa-miR-758-5p hsa-miR-4252 hsa-miR-335-3p hsa-miR-4480 hsa-miR-557 hsa-miR-4424 hsa-miR-552-3p hsa-miR-6887-5p hsa-miR-3153 hsa-miR-3662 hsa-miR-1207-5p hsa-miR-4768-5p hsa-miR-887-5p hsa-miR-940 hsa-miR-651-3p hsa-miR-512-5p hsa-miR-525-5p hsa-miR-1538 hsa-miR-3155a hsa-miR-584-5p hsa-miR-527
hsa-miR-20a-5p hsa-miR-33a-5p hsa-miR-107 hsa-miR-6807-5p hsa-miR-558 hsa-miR-6499-3p hsa-miR-7151-3p hsa-miR-4681 hsa-miR-4645-3p hsa-miR-563 hsa-miR-451a hsa-miR-138-5p hsa-miR-5697 hsa-miR-30d-5p hsa-miR-4263 hsa-miR-6126 hsa-miR-4653-3p hsa-miR-539-5p hsa-miR-4270 hsa-miR-6890-5p hsa-miR-5696 hsa-miR-6720-5p hsa-miR-6864-5p hsa-miR-520d-5p hsa-miR-6856-5p
hsa-miR-521 hsa-miR-331-3p hsa-miR-7515 hsa-miR-548az-5p hsa-miR-3671 hsa-miR-4779 hsa-miR-4762-5p hsa-miR-1250-3p hsa-miR-548s hsa-miR-373-5p hsa-miR-383-5p hsa-miR-4517 hsa-miR-8061 hsa-miR-29a-3p hsa-miR-6876-5p hsa-miR-484 hsa-miR-4802-5p hsa-miR-4504 hsa-miR-6864-3p hsa-miR-3714 hsa-miR-6798-3p hsa-miR-579-3p hsa-miR-889-5p hsa-miR-4745-3p hsa-miR-551b-5p
hsa-miR-7151-5p hsa-miR-3910 hsa-miR-3689a-3p hsa-miR-6499-5p hsa-miR-5585-5p hsa-miR-877-3p hsa-miR-6731-5p hsa-miR-93-3p hsa-miR-29b-3p hsa-miR-548f-5p hsa-miR-16-5p hsa-miR-24-3p hsa-miR-1278 hsa-miR-17-5p hsa-miR-6131 hsa-miR-138-1-3p hsa-miR-100-5p hsa-miR-21-5p hsa-miR-4772-3p hsa-miR-302c-3p hsa-miR-2276-3p hsa-miR-378a-5p hsa-miR-4680-3p hsa-miR-6516-5p hsa-miR-26a-5p
hsa-miR-1321 hsa-miR-4438 hsa-miR-7703 hsa-miR-575 hsa-miR-106a-5p hsa-miR-6859-5p hsa-miR-1227-3p hsa-miR-6746-5p hsa-miR-409-3p hsa-miR-5187-3p hsa-miR-3916 hsa-miR-1251-3p hsa-miR-3125 hsa-miR-3927-3p hsa-miR-8063 hsa-miR-4524a-3p hsa-miR-6804-3p hsa-miR-5682 hsa-miR-3199 hsa-miR-590-3p hsa-miR-423-5p hsa-miR-1262 hsa-miR-635 hsa-miR-506-3p hsa-miR-186-3p
hsa-miR-192-5p hsa-miR-1185-2-3p hsa-miR-7111-3p hsa-miR-4451 hsa-miR-519a-3p hsa-miR-4430 hsa-miR-20b-5p hsa-miR-4673 hsa-miR-455-5p hsa-miR-4693-5p hsa-miR-632 hsa-miR-6514-3p hsa-miR-198 hsa-miR-4711-5p hsa-let-7f-1-3p hsa-miR-421 hsa-miR-4325 hsa-miR-4470 hsa-miR-1231 hsa-miR-4475 hsa-miR-6799-5p hsa-miR-6870-5p hsa-miR-877-5p hsa-miR-8060 hsa-let-7g-5p
hsa-miR-6077 hsa-miR-6715b-5p hsa-miR-7111-5p hsa-let-7b-3p hsa-miR-19b-3p hsa-miR-5590-3p hsa-miR-3202 hsa-miR-6089 hsa-miR-769-5p hsa-miR-6883-5p hsa-miR-466 hsa-miR-218-2-3p hsa-miR-4318 hsa-miR-365b-5p hsa-miR-3926 hsa-miR-4327 hsa-miR-583 hsa-miR-29b-2-5p hsa-miR-4722-5p hsa-miR-4649-3p hsa-let-7a-5p hsa-miR-4760-5p hsa-miR-4789-5p hsa-miR-30c-1-3p hsa-miR-548aj-5p
hsa-miR-33a-3p hsa-miR-6733-5p hsa-miR-4697-5p hsa-miR-142-5p hsa-miR-450a-1-3p hsa-miR-562 hsa-miR-5000-5p hsa-miR-3928-3p hsa-miR-7152-5p hsa-miR-450b-5p hsa-miR-4763-3p hsa-miR-4728-5p hsa-miR-3613-3p hsa-miR-6794-5p hsa-miR-214-3p hsa-miR-4500 hsa-miR-548g-5p hsa-let-7d-5p hsa-miR-218-5p hsa-miR-4756-5p hsa-miR-18a-3p hsa-miR-4716-3p hsa-miR-1976 hsa-miR-6872-3p hsa-miR-423-3p
hsa-miR-4703-5p hsa-miR-15a-5p hsa-miR-1261 hsa-miR-300 hsa-miR-561-3p hsa-miR-3934-3p hsa-miR-3672 hsa-miR-4665-5p hsa-miR-1277-5p hsa-miR-486-5p hsa-miR-6754-5p hsa-miR-15b-5p hsa-miR-892b hsa-miR-25-5p hsa-miR-6747-3p hsa-miR-6885-3p hsa-miR-589-3p hsa-miR-497-3p hsa-miR-3175 hsa-miR-374a-3p hsa-miR-33b-5p hsa-miR-491-3p hsa-miR-6790-3p hsa-miR-5700 hsa-miR-4726-3p
hsa-miR-486-3p hsa-miR-6510-5p hsa-miR-548ax hsa-miR-126-5p hsa-miR-6808-5p hsa-miR-542-3p hsa-miR-4790-3p hsa-miR-1257 hsa-miR-3122 hsa-miR-155-5p hsa-miR-149-5p hsa-miR-214-5p hsa-miR-6785-5p hsa-miR-675-5p hsa-miR-30c-5p hsa-miR-519d-3p hsa-let-7e-5p hsa-miR-4695-3p hsa-miR-4525 hsa-miR-6757-5p hsa-miR-6814-5p hsa-miR-6855-5p hsa-miR-98-3p hsa-miR-4441 hsa-miR-6780a-5p
hsa-miR-1237-5p hsa-miR-6513-5p hsa-miR-4643 hsa-miR-1972 hsa-miR-548t-5p hsa-miR-3652 hsa-miR-96-5p hsa-miR-3170 hsa-miR-93-5p hsa-miR-4476 hsa-miR-548b-3p hsa-miR-30c-2-3p hsa-miR-4786-5p hsa-miR-5010-5p hsa-miR-365a-5p hsa-miR-4705 hsa-miR-9-5p hsa-miR-6079 hsa-miR-524-5p hsa-miR-3934-5p hsa-miR-4773 hsa-miR-517b-3p hsa-miR-3913-5p hsa-miR-4488 hsa-miR-7160-5p
hsa-miR-3116 hsa-miR-6803-5p hsa-miR-892a hsa-miR-19a-3p hsa-miR-6755-3p hsa-miR-6795-5p hsa-miR-129-5p hsa-miR-548aw hsa-miR-339-5p hsa-miR-6858-3p hsa-miR-1468-3p hsa-miR-30b-5p hsa-miR-29c-3p hsa-let-7c-5p hsa-miR-517a-3p hsa-miR-4674 hsa-miR-3148 hsa-miR-4763-5p hsa-miR-661 hsa-miR-3179 hsa-miR-3144-3p hsa-miR-23b-3p hsa-miR-144-3p hsa-miR-4280 hsa-miR-4458
hsa-miR-193b-3p hsa-miR-298 hsa-miR-942-3p hsa-miR-766-3p hsa-miR-199a-3p hsa-miR-873-3p hsa-miR-873-5p hsa-miR-324-5p hsa-miR-4288 hsa-miR-6809-3p hsa-miR-6722-3p hsa-miR-98-5p hsa-miR-765 hsa-miR-8052 hsa-miR-140-3p hsa-let-7f-5p hsa-miR-493-3p hsa-miR-4775 hsa-miR-3689c hsa-miR-196b-5p hsa-miR-548x-5p hsa-miR-3174 hsa-miR-4666a-5p hsa-miR-519c-3p hsa-miR-4802-3p
hsa-miR-519b-3p hsa-miR-199a-5p hsa-miR-3190-5p hsa-miR-6514-5p hsa-miR-3141 hsa-miR-496 hsa-miR-6788-5p hsa-miR-6779-5p hsa-miR-4632-3p hsa-miR-3688-3p hsa-miR-6758-5p hsa-miR-4753-5p hsa-miR-4795-3p hsa-miR-759 hsa-miR-6776-5p hsa-miR-1909-3p hsa-miR-3128 hsa-miR-4701-3p hsa-miR-4505 hsa-miR-4427 hsa-miR-4524b-5p hsa-miR-6504-3p hsa-miR-6831-5p hsa-miR-3133 hsa-miR-6833-3p
hsa-miR-153-5p hsa-miR-520f-3p hsa-miR-640 hsa-miR-7152-3p hsa-miR-4723-5p hsa-miR-3178 hsa-miR-6871-3p hsa-miR-6739-5p hsa-miR-5787 hsa-miR-508-5p hsa-miR-3184-5p hsa-miR-6783-5p hsa-miR-3163 hsa-miR-625-3p hsa-miR-1182 hsa-miR-183-5p hsa-miR-433-3p hsa-miR-7852-3p hsa-miR-4536-3p hsa-miR-6778-3p hsa-miR-106b-5p hsa-miR-616-5p hsa-miR-335-5p hsa-miR-6736-5p hsa-miR-181a-5p
hsa-miR-1275 hsa-miR-4662a-5p hsa-miR-875-5p hsa-miR-4635 hsa-miR-3942-5p hsa-miR-4668-5p hsa-miR-4676-5p hsa-miR-4732-5p hsa-miR-6753-5p hsa-miR-193a-3p hsa-miR-505-5p hsa-miR-548at-5p hsa-miR-6821-3p hsa-miR-2681-5p hsa-miR-6893-5p hsa-miR-4650-5p hsa-miR-125b-1-3p hsa-miR-625-5p hsa-miR-377-3p hsa-miR-6811-3p hsa-miR-664a-3p hsa-miR-10a-5p hsa-miR-4487 hsa-miR-7849-3p hsa-miR-203a-3p
hsa-miR-8085 hsa-let-7b-5p hsa-miR-664b-3p hsa-miR-376a-3p hsa-miR-4524a-5p hsa-miR-545-3p hsa-miR-3689b-3p hsa-miR-518a-5p hsa-miR-6846-5p hsa-miR-122-5p hsa-miR-2278 hsa-miR-4539 hsa-miR-760 hsa-miR-5698 hsa-miR-92a-3p hsa-miR-4715-3p hsa-miR-125b-5p hsa-miR-6751-5p hsa-miR-4282 hsa-miR-34a-5p hsa-miR-500a-5p hsa-miR-133a-5p hsa-miR-3160-3p hsa-miR-31-5p hsa-miR-7106-5p
hsa-miR-6842-3p hsa-miR-4793-3p hsa-miR-1178-5p hsa-miR-92b-3p hsa-miR-455-3p hsa-let-7f-2-3p hsa-miR-1226-3p hsa-miR-6873-5p hsa-miR-571 hsa-miR-6848-5p hsa-miR-6853-5p hsa-miR-3155b hsa-miR-8087 hsa-miR-381-3p hsa-miR-7161-5p hsa-miR-1185-1-3p hsa-miR-4698 hsa-miR-1273h-5p hsa-miR-4739 hsa-miR-6849-3p hsa-miR-5683
